Phenotype: Testicular fibrosis
Species: Homo sapiens
Database: Human Phenotype Ontology gene annotations
Description: Formation of excess connective tissue in the testicle.
Identifier: HP:0012860
Synonyms: Fibrotic testes; Fibrotic testicle
Parent terms: is a Abnormal testis morphology

Genes with this phenotype in their diseases (1):
- ALMS1 (ALMS1 centrosome and basal body associated protein): Alström syndrome (ORPHA:64, occasional)
